Organism: Macaca mulatta
Source: Gene Ontology annotations
Aspect: biological process
Evidence codes: IEA electronic annotation

Genes annotated directly (1):
- PHOX2A (paired like homeobox 2A): involved in, IEA

GO term: trochlear nerve formation
The process that gives rise to the trochlear nerve. This process pertains to the initial formation of a structure from unspecified parts. The trochlear nerve is a motor nerve and is the only cranial nerve to exit the brain dorsally. The trochlear nerve innervates the superior oblique muscle.
Identifier: GO:0021642
Parent terms: is a cranial nerve formation; part of trochlear nerve morphogenesis
